REL (REL proto-oncogene, NF-kB subunit)
Homo sapiens, ChEA3 tissue library, liver

Content: genes co-expressed with the factor in samples of this tissue

Co-expressed genes (300):
BLOC1S6, NPAP1P6, DNAJA4, STAB2, CHORDC1, HSPH1, GOT2P1, SMG1P1, SMG1, AP000769.1, NFKB1, RP11-39E3.4, TMEM45A, ARIH1, CNKSR3, JMJD1C, DNAJB6, TCF4, MORC4, RP4-633H17.2, HNRNPH1, SMG1P3, MACF1, RP11-39E3.5, MARK2P6,
RPAP2, SH2D4B, RPL3P6, ARID1B, RBPMS2P1, NPM1P24, AOX2P, STAB1, HSPD1, FAM241A, SFPQ, MIPOL1, HERC1, MSI2, RAG1, CFLAR, MARK3P3, CHD2, GSTO2, SLC24A1, HLA-DQA1, KDM6B, DNTT, NFKBID, RP11-631M6.3,
MDM4, HIVEP2, NOPCHAP1, STARD9, RP11-43D4.2, ATP5PDP4, KPNA5, UBR4, NIBAN3, ZEB2, ATP9B, RP1-168P16.3, AGO3, FLYWCH1P1, DENND4A, REV3L, TBC1D8B, ARHGEF7, TRA2B, FRK, RPL7P7, RP11-403N16.5, WDPCP, KMT2C, KMT2A,
PPP1R26P1, SFT2D2, CTD-2396E7.7, MARK2P8, NONOP2, RP11-486B10.4, PEAK1, RP11-361M10.3, MARK2P17, KIAA1328, GPATCH2L, RP11-274J7.3, RAPGEF5, KMT2E, HSP90AA1, NUP98, ASTL, RGPD1, BTBD18, USP36, RASGRP3, CEP295NL, AC007253.1, DGKE, AC013474.4,
LRRTM2, ZNF70P1, ACOT11, CIITA, PLEKHG1, PPP1R16B, ANKRD36C, SHISA9, ASTN2, ANKRD28, RP5-1041C10.3, CYB5D1, RXFP4, HIVEP1, NBPF9, RPS6KA5, RP11-188C12.2, SMG1P5, SPATA31G1, ATP2C1, NANOGP9, GSTM3P2, BEND4, CYSLTR1, CRLF2,
RP11-183E9.2, NEDD4, RP11-44D5.1, PAX5, RP11-16E23.4, INTU, ODF2L, RDH13, ZNF445, SOD2, ICOSLG, ORC4, RSRC2, EBF1, LDHAL6CP, TMEM182, HNRNPA2B1, HSPA1A, WDFY4, ADAMTSL3, NKTR, CHD1, SULT1B1, RP1-224A6.8, EGFEM1P,
PSME4, SKINT1L, NFKB2, MSANTD1, FUS, DDX3X, TRIM73, SMG1P4, ATRNL1, ATXN3, NBPF19, MPV17L, HTN1, ANKLE2, IZUMO1, MYCBP2, AC010240.2, CCDC144BP, PLEKHG2, STAG3L2, AC109344.1, RP11-709A23.2, SLC35E3, ARID4B, ASH1L,
TATDN1P1, RTP5, MRNIP, RP11-27M5.1, KCNJ14, OGT, SMAD2, RP11-397P13.6, ZC3HAV1, CCDC171, NANOGP2, ARHGAP26, BBS5, ANKRD36, TRBV12-1, OPHN1, SRRM2, PSMD10P1, GPBP1, INTS6, MED13L, RPS16P5, AGPAT4, TRPM5, PLEKHM1P1,
ZNF8, PCSK7, AL136097.1, FSIP2, NPIPB9, TVP23A, SCN3B, KAT6A, GNA15, ZNF460, POU5F2, SON, CEP68, CLN5, INTS6L, EWSR1, LRBA, HNRNPA1P68, OMG, ARID2, NBPF2P, AC010287.1, RP11-1070B7.3, NUTM2B, SPEN,
ITPKB, AC073065.3, VPS13B, AC073410.1, TNRC18P1, RBM39, FAM13B, RPL21P23, GRAMD4P3, IL3RA, ZNF736, ZNF562, HELB, BIRC6, UBR5, VPS13C, FAM228B, RGPD5, POLE, ZNF506, ACSM6, ATP8A2P2, KMT2D, MYO15B, ZNF207,
IQCN, USP8, RP11-1006G14.5, RP11-288K12.1, HECW2, MLANA, BCAS4, KANSL1, RP11-10O17.1, ANKRD36B, PTPRE, ZNF431, METTL21A, GUSBP3, UBR1, BRAF, DENND3, TMEM212, ZNF43, EP300, N4BP2L2, SREK1, CCDC122, NFATC1, RP11-347C12.1,
RP11-117N2.2, AL023806.1, RBM28, BAZ1A, CREBBP, HDC, MCTP2, LRCH3, DENND5A, EXOSC6, RP11-325P15.1, GSG1, ZNF519, UNC80, EFCAB13, KCNH4, SSH1, FOSL2, IRGQ, ZNF493, ZNF154, RBM5, C4orf36, SMCHD1, CFAP69
